Organism: Drosophila melanogaster
Source: Gene Ontology annotations
Aspect: biological process
Evidence codes: IBA biological aspect of ancestor; IC inferred by curator; IDA direct assay; IEA electronic annotation; IGI genetic interaction; IMP mutant phenotype; NAS non-traceable author statement

Genes annotated directly (47):
- Coop (Corepressor of Pangolin): involved in, IDA PMID:20439429
- rept (reptin): involved in, IMP PMID:11080158
- hpo (hippo): involved in, IMP PMID:20412773; IBA
- CkIalpha (Casein kinase Ialpha): involved in, IMP PMID:11927557; IC PMID:11955436; IMP PMID:12663920; IMP PMID:14966281; 5 more
- Sulf1 (Sulfated): involved in, IMP (occurs in extracellular region) PMID:20637191; IMP (occurs in extracellular region) PMID:21305649
- Cul1 (Cullin 1): involved in, IMP PMID:21628596; IMP PMID:22359584
- Rho1 (Rho1): involved in, IMP PMID:24198276
- sgg (shaggy): involved in, IGI with arm PMID:12636921; IMP PMID:1335365; IMP PMID:14966281; IGI with arm PMID:15024404; 7 more
- Apc (APC-like): involved in, IGI with Apc2 PMID:11923210; IGI with Apc2 PMID:12297098; IGI with arm PMID:17367777; IGI with Apc2 PMID:21471006; 7 more
- Roc1a (Regulator of cullins 1a): involved in, IMP PMID:22359584
- HUWE1 (HECT, UBA and WWE domain containing E3 ubiquitin protein ligase 1): involved in, IGI with arm, dsh, fz2 PMID:24303071
- Duba (Deubiquitinating enzyme A): involved in, IMP PMID:33110214; IBA
- nord (nord): involved in, IMP PMID:35609633
- mir-312 (mir-312 stem loop): involved in, IDA PMID:23821034
- SkpA (SKP1-related A): involved in, IMP PMID:22359584
- Cdc16 (Cell division cycle 16): involved in, IMP PMID:28041905
- Mmp2 (Matrix metalloproteinase 2): involved in, IGI with arm (occurs in extracellular region) PMID:25267296; IGI with wg (occurs in extracellular region) PMID:25267296
- CtBP (C-terminal Binding Protein): involved in, IGI with arm PMID:16710294; IMP PMID:21468031
- CG7094 (uncharacterized protein): involved in, IBA
- slmb (supernumerary limbs): involved in, IMP PMID:21628596; IMP PMID:22359584; IMP PMID:38968125; IMP PMID:9461217
- phyl (phyllopod): involved in, IDA PMID:19153610
- Notum (notum): involved in, IMP (occurs in extracellular region) PMID:12000788; IGI with dally (occurs in extracellular region) PMID:15647319; IGI with Sulf1 (occurs in extracellular region) PMID:21305649; IDA PMID:25731175; 2 more
- nej (nejire): involved in, IMP PMID:17410209
- tum (tumbleweed): involved in, IGI with nkd PMID:15695356; IGI with Axn PMID:15695356; IMP PMID:15695356; IGI with arm PMID:20516152; 2 more
- Cow (Carrier of Wingless): involved in, IMP (causally upstream of chaeta morphogenesis; occurs in extracellular region) PMID:25360738
- Sin3A (Sin3A): involved in, IGI with pan PMID:22890320
- otk (off-track): involved in, IMP PMID:21772251
- SoxN (SoxNeuro): involved in, IMP PMID:17267442
- aop (anterior open): involved in, IMP PMID:21869817
- Lmpt (Limpet): involved in, IDA PMID:37245676
- nkd (naked cuticle): involved in, IMP PMID:10693810; IGI with dco PMID:16987508; IMP PMID:17942091; IMP PMID:18423435; 2 more
- mir-311 (mir-311 stem loop): involved in, IDA PMID:23821034
- RanBP3 (Ran binding protein 3): involved in, IDA PMID:16314428
- pbl (pebble): involved in, IMP PMID:24198276
- mir-313 (mir-313 stem loop): involved in, IDA PMID:23821034
- Bili (Band4.1 inhibitor LRP interactor): involved in, IMP PMID:19572019; IBA
- lic (licorne): involved in, IMP PMID:23583758
- Apc2 (Adenomatous polyposis coli 2): involved in, IGI with wg PMID:10491393; IGI with Apc PMID:11923210; IMP PMID:11923210; IGI with Apc PMID:12297098; 11 more
- Axn (Axin): involved in, IMP PMID:10073940; IGI with Wnt2 PMID:10457025; IMP PMID:10457025; IDA PMID:10838083; 19 more
- mir-310 (mir-310 stem loop): involved in, IDA PMID:23821034
- nmo (nemo): involved in, IGI with arm PMID:15169756
- mir-8 (mir-8 stem loop): involved in, IMP PMID:18824696
- pav (pavarotti): involved in, IGI with arm PMID:20516152; IGI with tum PMID:20516152; IMP PMID:20516152
- gro (groucho): involved in, IDA PMID:19460168; IGI with pan PMID:9783586; IBA
- dx (deltex): involved in, IMP PMID:38900140
- TER94 (Transitional endoplasmic reticulum 94): involved in, IMP PMID:25369031
- wts (warts): involved in, IMP PMID:20412773

Shown not to apply (1):
- dco (discs overgrown): involved in, IMP PMID:14966281

Complexes and other annotated entities (2):
- Beta-catenin destruction complex, Apc variant: involved in, NAS PMID:24931405
- Beta-catenin destruction complex, Apc2 variant: involved in, NAS PMID:24931405

GO term: negative regulation of canonical Wnt signaling pathway
Any process that decreases the rate, frequency, or extent of the Wnt signaling pathway through beta-catenin, the series of molecular signals initiated by binding of a Wnt protein to a frizzled family receptor on the surface of the target cell, followed by propagation of the signal via beta-catenin, and ending with a change in transcription of target genes.
Identifier: GO:0090090
Synonyms: negative regulation of canonical Wnt receptor signaling pathway; negative regulation of canonical Wnt receptor signalling pathway; negative regulation of canonical Wnt-activated signaling pathway; negative regulation of Wnt receptor signaling pathway through beta-catenin
Parent terms: is a negative regulation of Wnt signaling pathway; is a regulation of canonical Wnt signaling pathway
Regulates: negatively regulates canonical Wnt signaling pathway
